Organism: Homo sapiens
Source: Enrichr library PFOCR Pathways 2023
Set type: genes read from a pathway figure of a published paper
Resource: https://pfocr.wikipathways.org/

Genes (19):
C9, MASP1, MBP, C7, C1S2, C1S, C4A, C4B, CD59B, C5, CD59, FLNB, C2, MASP2, FHL1, TCN1, FH, C3, C1S1

Gene set: PMC5243832 F1
Study: PMC5243832
